Organism: Homo sapiens
Source: ChEA3 tissue library, fibroblast
Content: genes co-expressed with the factor in samples of this tissue

Co-expressed genes (300):
TMEM203, RP11-155G14.1, SIRPAP1, RPL36AP55, HIBADH, SMPD4, GMCL2, RP11-601I15.1, RPL19P13, DMAP1, ATP5PDP3, RP11-417N10.5, SNAPIN, CTC-550B14.1, PQBP1, PABPC1P9, RP11-402L1.12, TMX4, RP11-72H11.1, AC007325.3, AC023491.1, RP11-269C4.1, RP11-270L13.1, RPL19P11, RP13-258O15.1,
RP11-104C4.6, AC019129.1, RP11-366M4.17, RP11-24C14.1, DMXL2, RP11-333A23.1, RPS24P13, CTC-232H10.1, SWI5, RPL10AP3, AC073264.10, TPI1P4, RP11-76E16.2, RPL5P14, AC021016.7, RP11-934B9.3, WDR25, CTA-215D11.4, MRPL20P1, RPL36AP26, STK40, RP1-127B20.4, LIN7B, RP11-179H18.5, HNRNPA1P13,
PABPC1P2, CDK2AP2, RPL21P40, POP7, ADAM1A, RP11-242C24.2, RP1-273G13.1, SIRPB1, GABARAP, RP5-882O7.1, AC008753.3, RP3-417G15.1, CTC-458A3.1, AC073476.1, MRPS7, RP11-183G22.1, RP11-829H16.2, KIAA1958, BTF3P7, BNIP3P27, AC005786.3, ZNF807P, RP11-681N23.1, RPS12P26, FTLP15,
PXMP2, CYP2F1, RP11-344H11.5, RSL24D1P6, HSP90AB6P, PURA, RP11-372E1.1, RP11-697H10.1, RP11-83J16.3, RPL37AP8, AC009784.4, CTTNBP2, RP11-281O15.7, TMEM171, RPL13P6, AE000660.4, ANKRD34A, USP30, RP11-57C19.2, UNC45A, RPL23AP37, BCAS2, ATP5PF, PET100, SP6,
SPATA18, EI24P1, NDUFA12, RP11-558O12.1, ZNF321P, GABRA1, BCRP6, RP3-348I23.3, RP11-180P8.5, RPL21P8, PRMT5, BTF3P6, RP4-597J3.1, UBE2E2, CTD-2218G20.1, TENT4B, COX20P1, RP11-350E12.4, RPL7P16, SLC25A11, ATP5IF1, PHB1P15, MYL6P5, BTF3P10, RPL21P3,
RAB3GAP2, RPL21P5, GRIN2C, RPS11P7, AP000350.6, NDUFAF6, SEPHS2, LARP7P3, RPL5P5, CLIC4P3, RP11-244J10.1, CH17-64J14.4, DCTN5, TMF1P1, RP11-157F20.1, ZFC3H1, RP11-1109M24.14, ATP5PBP4, ACSM5, FCF1P2, RP4-775D17.1, REXO2, NCK1, RP4-781L3.1, ZNF354C,
LRRC37A11P, DRC2, ZNF443, CTD-2090I13.3, RPL5P24, RP11-615J4.4, JADE3, CIART, RP11-941H19.1, RPL21P32, RPL10AP5, RP11-92K2.2, MAP2K6, TCAF2P1, TFR2, RPL19, RASL10A, CEND1, TNFRSF17, AP3S1, CTRL, RP11-436H11.1, RPL21P18, RP11-686G8.1, GARIN5A,
ZMYM2, DUSP14, BAIAP2, RPL10AP1, RDH14, VAT1, RP11-142L1.3, ADNP2, CLEC18A, RP11-321C24.4, CTC-484M2.1, USP6, RP11-369G6.2, PTP4A2P1, ZNF668, CLEC18C, AC007279.2, ERCC1, SDHAP3, MLF1, XRN2, RP11-380I10.2, AC096921.2, RP11-624L12.1, DRC10,
SLC16A8, POPDC3, TOMM6, RP11-383F6.1, NDUFB4, TMEM14C, ATP5F1D, RPL23AP18, ZP1, GS1-309P15.4, GALNTL5, PABPC3, RP11-348A7.1, CUL1, NDUFAB1, AC004453.8, COX14, AC010677.5, RP11-4K3__A.3, RPL10A, ATP6V0E1, RPL23AP65, RP11-325P15.2, TXNDC9, ANKRD22,
NOP10, AC079250.1, TGFBR3L, CHRNA6, TSTD3P, ZNF792, CRIPT, AHSA1, RPL35AP, POTEE, INTS7, NDUFA1, SNTN, MED18, MRPS28, RP4-581F12.1, CD300LG, H3P38, AURKAIP1, ACADS, BRD10, TFIP11, FAHD1, GSTT2, GAPDHP62,
HSD17B1, TTC32, RPL8, NXT1, TMEM252, ZNF33A, ATG2B, HMGN2P36, WDR45BP1, ATP5MK, STX10, WI2-1896O14.1, ARMC6, CALHM2, SLC2A10, DHX40, RP11-630I5.1, ZBTB26, AC019178.3, SLC6A16, CIAO2B, VN1R87P, RBMS1, PNCK, SRRD,
TMCC1, NBPF13P, AUH, GRK7, LLNLF-136C3.1, OR52E3P, MTND4P20, RP11-290L1.6, RP5-837O21.2, GSTA10P, REXO1L8P, RP11-159K7.1, PROP1, CCDC179, OR4G11P, ACTR3BP6, SRP68P1, SLC25A6P1, PLEKHG7, SFT2D1, RP1-142F18.2, DUSP8P2, ENPP7, RP11-191L9.5, OR10A4

Transcription factor: ZNF582 (zinc finger protein 582)
